Factor: BANP (BTG3 associated nuclear protein)
Species: Homo sapiens
Database: GTRD 20.06
Method: at least one ChIP-seq meta-cluster of the factor in the promoter, -1000 to +100 bp from the transcription start site

Bound genes (823):
ABCC10, ABCF2, ABHD18, ABI1, AC006449.6, AC009961.1, AC015802.4, AC053503.5, AC068473.5, AC073389.1, AC083880.1, AC092720.1, AC112907.3, AC120024.1, AC133552.5, AC134349.1, AC139530.1, ACADSB, ACCS, ACO2, AD000671.3, ADAT1, ADISSP, ADNP, ADNP2,
ADSS2, AGA, AGBL3, AHCTF1, AHSA1, AKAP1, AKAP1-DT, AKAP11, AKT1S1, AL020996.1, AL109811.4, AL118558.3, AL133551.1, AL158835.2, AL353708.1, AL355075.4, AL358472.4, AL451085.1, AL596094.1, ALKBH2, ANAPC5, ANKFY1, ANKRD13C, ANKRD13C-DT, ANKRD49,
ANKRD54, ARF3, ARFIP2, ARPC4, ARPC4-TTLL3, ASH2L, ASNSD1, ASPH, ASXL1, ATF2, ATF4, ATF7, ATF7-NPFF, ATG4A, ATN1, ATP5F1C, ATP5MC1, ATP5PB, ATPSCKMT, AURKAIP1, B2M, BANF1, BANP, BAZ2A, BBS5,
BCAS3, BCLAF1, BDNF-AS, BKGD, BLVRB, BRI3, BTBD10, BTN2A3P, BUB1B, BZW1, C1orf74, C4orf46, C5orf24, C6orf120, C6orf89, CAB39L, CACYBP, CAMK2D, CAND1, CBY1, CCDC28A, CCDC28A-AS1, CCDC47, CCDC77, CCM2,
CCNC, CCNG1, CCNH, CCNT1, CCT5, CCT6A, CCT8, CD2AP, CDC123, CDC20, CDC20-DT, CDC26, CDC5L, CDC6, CDH13-AS2, CDK12, CDKN2D, CENPC, CENPT, CENPU, CEP128, CEP350, CERS5, CETN2, CETN3-AS1,
CHAF1A, CHUK, CHURC1, CHURC1-FNTB, CIAPIN1, CIP2A, CKS1B, CLIC1, CLP1, CLPB, CLPTM1, CNNM2, CNPY2, CNTROB, COASY, COPB2, COPB2-DT, COPS3, COQ9, COX11, COX7B, CPSF3, CREBZF, CSDE1, CTB-30L5.1,
CTDP1, CUL3, CUL5, CYB561D1, CYB5D1, DARS1, DBR1, DCAF11, DCAF16, DCAF6, DCAKD, DCTN2, DDX19A, DDX19A-DT, DDX3X, DDX42, DDX56, DDX60L, DENR, DFFA, DGUOK, DHFR2, DHX16, DHX37, DIDO1,
DIS3, DMXL1, DNAAF11, DNAJB11, DNAJB4, DNAJC27, DNAJC27-AS1, DNTTIP2, DRC4, DRG1, DSE, DZIP3, EDEM3, EDRF1, EDRF1-DT, EEF1G, EFHC1, EHD1, EIF1AD, EIF3L, EIF4A2, EIF4A3, EIF5, EIF5B, EMD,
EMP1, ENO4, ENSG00000144785, ENSG00000166272, ENSG00000167774, ENSG00000174840, ENSG00000178636, ENSG00000212127, ENSG00000223635, ENSG00000224157, ENSG00000224358, ENSG00000227492, ENSG00000228801, ENSG00000231154, ENSG00000231770, ENSG00000233695, ENSG00000237021, ENSG00000240050, ENSG00000246560, ENSG00000249494, ENSG00000250061, ENSG00000250938, ENSG00000251569, ENSG00000255073, ENSG00000255104,
ENSG00000255198, ENSG00000255513, ENSG00000256632, ENSG00000256950, ENSG00000257052, ENSG00000258653, ENSG00000260018, ENSG00000260430, ENSG00000262660, ENSG00000263212, ENSG00000263809, ENSG00000264545, ENSG00000266824, ENSG00000267261, ENSG00000267314, ENSG00000267334, ENSG00000267475, ENSG00000267740, ENSG00000268133, ENSG00000268173, ENSG00000268858, ENSG00000268889, ENSG00000269038, ENSG00000270136, ENSG00000270761,
ENSG00000271784, ENSG00000271991, ENSG00000272822, ENSG00000272869, ENSG00000273179, ENSG00000279259, ENSG00000279691, ENSG00000279865, ENSG00000280987, ENSG00000283549, EPCIP-AS1, ERCC6L2, ERCC6L2-AS1, ERGIC2, ERH, ERICH6, ERICH6-AS1, ERLIN2, ESCO2, ETF1, ETFA, ETFDH, ETV5, EXOC8, EXOSC10,
FAM111A, FAM111A-DT, FAM135A, FAM174C, FAM216A, FAM227A, FAM76A, FANK1, FASTKD2, FBXL19, FBXL5, FDPS, FGFR1OP2, FHL1P1, FKBPL, FSIP1, FTO, FUBP1, FZD6, GAN, GBF1, GCLC, GDI2, GGA1, GGA3,
GID8, GIPC2, GLCE, GMPPA, GNRHR2, GOLGA5, GOLGA8B, GOLM2, GOLT1A, GORASP2, GPATCH3, GPBP1, GPN3, GPR146, GPR19, GRK4, GRWD1, GSK3A, GSTO2, GTF2A1, GTF2A1-AS1, GTPBP2, HBE1, HBG2, HCFC1R1,
HELQ, HERC1, HIBCH, HMBOX1, HMOX2, HNRNPH3, HNRNPK, HOMER2, HSBP1, HSF1, HSPA4, HSPB6, HSPH1, HUWE1, ICAM4-AS1, ICAM5, IDH3G, IFRD1, IFT27, IFT46, IFT74, IFT74-AS1, IFT80, IGSF5, IKZF5,
IL10, IMP3, INKA2, INO80, INTS13, INTS9, IREB2, ITGB1BP1, JOSD2, KBTBD6, KBTBD6-DT, KBTBD8, KIAA1191, KIF18B, KIF3A, KIN, KPNA2, KSR2, LARS1, LIN37, LIN7C, LINC01399, LINC03057, LOC100422399, LOC105369147,
LOC105370532, LOC107984643, LOC124900339, LPXN, LRRC28, LRSAM1, LSM14A, LSM8, LTV1, LUC7L2, LYRM7, LZIC, MAD1L1, MAD2L1, MAD2L1BP, MAFF, MAGOHB, MAK16, MAP2K2, MAP3K7, MAPK14, MARCHF7, MATR3, MAU2, MBLAC2,
MBTPS1, MCCC2, MDH1B, MDH2, MED1, MED22, METTL16, METTL2B, MFSD8, MGME1, MGRN1, MICOS10, MICOS10-DT, MICU2, MIR2113HG, MIR3667HG, MIR3912, MIR4470, MIR4482, MIR4734, MIR933, MKKS, MMS22L, MOB1A, MORF4L2,
MPC2, MRE11, MRPL12, MRPL52, MRPL57, MRPS14, MRPS18B, MRPS18C, MRPS7, MSH5, MSH5-SAPCD1, MTAP, MTFR1L, MTHFD1, MTMR14, MTMR8, MTR, MTRF1L, MYSM1, NAA35, NAA38, NAA60, NANP, NANS, NCAPG,
NCOA4, NDUFA11, NDUFA7, NDUFB6, NECAP1, NFATC3, NFIC, NFYC, NKAP, NKRF, NKTR, NMNAT1, NMRAL1, NMT1, NOC3L, NOL11, NOL9, NOP14, NOP16, NOP58, NPM1, NPR3, NRBF2, NSDHL, NSRP1,
NSUN3, NUCLEOLIN, NUDT19, NUDT2, NUDT5, NUP37, OFD1, OR51B5, PA2G4, PABIR1, PARP2, PARPBP, PATL2, PAXBP1, PCMTD1, PDRG1, PEX11B, PFDN6, PFKFB2, PHB1, PHF12, PHF5A, PIBF1, PIGN, PIH1D1,
PIK3R2, PIPOX, PKIG, PLSCR1, PNN, POLA2, POLDIP3, POLE, POLR1C, POLR2B, POLR2E, POLR3G, POP7, PPCDC, PPIL3, PPM1G, PPOX, PPP1R10, PPP1R12A, PPP1R15A, PPP4R3B, PPP4R3B-DT, PRDX1, PRH1, PRH1-PRR4,
PRKAB1, PRKAB1-AS1, PROSER3, PRPF19, PRPF4, PRR4, PSMD10, PSMD2, PSMD5, PSMD9, PSPH, PTGES3, PTGR2, PTPN1, PTPN4, PTRH2, PUF60, PURA, PXMP2, QRICH1, R3HDM1, RAB1B, RAB33B, RAB33B-AS1, RAB35-AS1,
RAB5C, RACGAP1, RALBP1, RAMAC, RAPGEF6, RBM15, RBM26, RBM26-AS1, RBM39, RBPJ, RC3H2, RCC1, RELCH, RFC3, RFC5, RHOC, RIBC1, RIBC2, RIC8B, RICTOR, RMI1, RNF121, RNF167, RNPC3, RNPC3-DT,
RNU12, RPA3, RPGRIP1L, RPIA, RPL10A, RPL12, RPL17, RPL17-C18orf32, RPL23A, RPL24, RPL26, RPL27A, RPL4, RPL7A, RPP38, RPPH1, RPS11, RPS15, RPS15A, RPS19, RPS2, RPS28, RPS3A, RPS6, RPS7,
RPS9, RRAGA, RSL24D1, RTBDN, RXRB, SAP18, SAXO1, SBNO1, SC5D, SCAMP3, SCAMP5, SCML1, SEC22C, SEC23B, SEC31A, SEC62, SENP7, SEPTIN10, SEPTIN7, SEPTIN7-DT, SERBP1, SETD5, SETDB2, SF1, SGSM2,
SHC1, SHPRH, SIL1, SIPA1L1, SKA3, SLC12A2, SLC12A2-DT, SLC15A4, SLC25A11, SLC25A26, SLC25A33, SLC35B4, SLC39A1, SLC39A7, SLC39A9, SLC7A7, SLU7, SLX4IP, SMARCA5, SMARCAD1, SMARCAD1-DT, SMARCAL1, SMARCD2, SMC1A, SMC1B,
SMC4, SMG5, SMG7, SMG7-AS1, SMNDC1, SNHG16, SNHG3, SNORA78, SNORD2, SNORD42B, SNORD58B, SNRNP70, SNRPC, SNRPG, SNX5, SOWAHC, SPC25, SPDL1, SPRTN, SPTBN4, SPTY2D1, SRCAP, SRP19, SRRT, SRSF10,
SRSF5, SSR1, SSR4, STK38L, STRIP1, STXBP4, STXBP5-AS1, STYXL1, SUCLG1, SUGP1, SUGT1, SUGT1-DT, SUPT16H, SUPT5H, SVIP, TAB3, TADA3, TAF1D, TAF7, TAOK1, TARDBP, TAS1R1, TASOR2, TBC1D17, TBC1D5,
TBCCD1, TCEANC2, TCF3, TECPR1, Telomerase-vert, TERC, TEX9, TGOLN2, THADA, THAP1, THAP2, THAP7, THAP7-AS1, THAP9, THAP9-AS1, THTPA, THUMPD3-AS1, TIMM10B, TIMM22, TIPIN, TMCO1, TMED7, TMED7-TICAM2, TMEM102, TMEM107,
TMEM11, TMEM11-DT, TMEM18, TMEM183A, TMEM209, TMEM245, TMEM59, TMEM79, TP53, TP53RK, TPD52L2, TRA2A, TRAPPC1, TRAPPC2, TRAPPC2B, TRIM37, TROAP, TSPYL1, TSPYL4, TSR1, TTC14, TTC14-DT, TTC23, TTC32, TUBGCP5,
TUBGCP6, TXNDC9, TXNL1, TYW1, U2SURP, U2SURP-AS1, UBE2D2, UBE2D3, UBR3, UFC1, UGGT2, UHRF2, UIMC1, ULBP3, UMAD1, UPF3A, UPF3B, USP39, USP53, USP54, UXT-AS1, VDAC3, VIPAS39, VMP1, WDR19,
WDR27, WDR44, WDR46, WDR59, WDR6, WDR73, WDR77, WDR89, WRAP53, WWOX, XNDC1N, XPC, YIPF3, YOD1, Y_RNA, Z93241.1, ZBED11, ZC3H12A, ZCCHC14, ZDHHC5, ZFC3H1, ZFHX2, ZFHX4, ZFHX4-AS1, ZFP91,
ZKSCAN2, ZKSCAN2-DT, ZKSCAN5, ZNF219, ZNF286A, ZNF286B, ZNF317, ZNF337-AS1, ZNF346, ZNF414, ZNF416, ZNF547, ZNF559, ZNF559-ZNF177, ZNF566, ZNF566-AS1, ZNF609, ZNF79, ZNF827, ZRANB3, ZW10, ZWILCH, ZZZ3
